# ileum epithelial cell

Organism: Homo sapiens
Source: Enrichr library Tissue Protein Expression from ProteomicsDB
Set type: proteins with high abundance in a cell line or tissue by mass spectrometry
Resource: https://www.proteomicsdb.org/

Genes (301):
C1orf115, FBXO24, B4GALNT2, ATPSCKMT, HNF4G, STAP2, BCOR, CYYR1, LRP11, LRRC9, UBTFL6, NAALADL1, GPAT3, FAM9C, SPAG8, CUX2, DPPA4, OR52N5, REC8, CPO, MEP1B, LRRC4, ELOVL7, DCUN1D4, TGM6,
DCAF8L1, SWT1, TMEM45B, DYDC1, PIWIL4, MARCHF7, RNF207, ZNF843, LRRC45, CDH18, IZUMO1R, KDM6A, DZIP1L, OSTN, TNFRSF10A, SEC31B, HHIP, NEK10, CFAP54, RAG2, KIR2DL4, PRR16, CALY, AHI1, SNURF,
CPA5, EFNA3, GABBR2, KIF20A, SND1-IT1, SLC35E4, EZH1, MAG, TEX22, SPINK4, PCDH8, SENP1, MGAT4A, TRDN, TSEN2, C20orf96, BAIAP3, ALKAL2, CHST5, AMZ1, RD3, CDK10, TARM1, DAGLA, ATAD5,
ITGA10, PRR25, BARX2, MYBL2, TICRR, TRIM71, ADAMTS3, COL6A5, MAP3K9, FMO2, TRERF1, PIGL, ADCY4, LRRIQ4, MED12L, SI, CCL24, SCHIP1, CRY1, SGK1, HHLA2, ENTPD8, TSPYL6, TMEM238, C6orf163,
WNT9A, FJX1, PDE8A, TMEM176A, REV1, TAF1, TMEM212, ZNF391, JPH1, SLC10A2, WNK4, OR56B4, ITLN2, ERI2, CRIPTO, LINC00588, CD83, SLC16A5, SH3RF3, AWAT2, NWD1, DEGS2, CACNA2D3, SULT4A1, OR8S1,
MYH6, LINC00597, ANKAR, CFAP300, PNRC1, DMRT2, OLFML2B, INO80D, SPIRE1, AQP11, ZNF714, WDR83OS, ZNF648, HDAC9, KIF9, FCRL4, ZNF569, CCDC9B, POC5, ZRSR2, CASD1, GRM5, MAP3K13, ARG2, DLGAP1,
ADARB2, PRSS41, P2RY11, KIAA0408, TM6SF2, AKNA, ALK, EEIG1, GAS2L1, REP15, ZNF534, DRGX, TCL6, FEZF2, ARB2BP, LRRN3, COQ2, ZNF703, SIPA1L2, KCNJ13, TRIM41, SHCBP1L, GPR50, BTBD9, DLGAP3,
POLN, ODAD3, ESYT3, PRSS22, FAM120AOS, CD244, GALNT8, LAPTM4B, CCDC78, CD274, PMFBP1, SPATA4, SNX13, NPY1R, MGAT5B, AMOTL1, GUCA1A, SLC39A5, COL4A5, ERVK-5, GADL1, MEP1A, ITIH6, CKAP2, QSER1,
TSNARE1, GJA4, DYNC2I1, DEFA5, GJC3, ALAS2, CYP2C18, DGAT2, ENTPD4, DQX1, MRPS18C, FBXO11, TRPM8, ZNF23, ENTR1, ITPRIPL1, DLEU7, POU5F1, MDFI, ALPI, ING3, PAX9, MAST2, DRC5, ZNF540,
DHH, PIF1, CFAP73, ZCCHC4, TAS2R60, SLC15A1, BRD10, THAP9, ERMN, TXNDC2, METTL25B, TTC34, RHBG, DEUP1, THAP1, PGAP4, KIF17, MOV10L1, CECR2, LRRTM4, RARG, LETM2, MOGAT2, SEC11B, FGF6,
RUFY4, GLOD5, UGT3A2, RXFP2, SLC35C1, TEKT4, CAMTA2, ANO9, C1orf210, CCDC144A, ENTPD7, B3GNT7, REN, DRC7, ZNF470, TYSND1, ZNF473, DEFA6, OR10G3, BDP1, PLPP2, SPMIP5, LRRC19, FSBP, B3GALT5,
TBCCD1, TYR, CALCA, ZRANB1, HAPLN2, ARID3B, CTAGE9, ABCC12, GCNT4, CCDC138, RFX4, RAPGEF4, CYP2C19, FAM181B, B4GALT2, UNC79, PCDHA3, CC2D2A, CHCHD7, KRT73, STRA13, ZNF396, INCA1, PHLPP1, MBTPS1,
BEX3
